Polypterus senegalus: curated Gene Ontology annotations
Source: UniProt-GOA
Evidence codes: ISS sequence or structural similarity

L-lactate dehydrogenase (NAD+) activity (molecular function, GO:0004459)
- ldhb (L-lactate dehydrogenase B chain): enables, ISS

calcium ion binding (molecular function, GO:0005509)
- Q800V6 (Troponin C, slow skeletal and cardiac muscles): enables, ISS
